Organism: Mus musculus
Source: singleCellBase
Tissue: Cochlea

Markers, PMID 30063705 (1):
Emilin2

Cell type: Tympanic border cells, Cochlea
Papers: High-resolution transcriptional dissection of in vivo Atoh1-mediated hair cell conversion in mature cochleae identifies Isl1 as a coreprogramming factor
